# Broad hallux

Organism: Homo sapiens
Source: Enrichr library DisGeNET
Set type: genes associated with a disease
Resource: https://www.disgenet.org

Genes (38):
GDF5 EFNB1 GDF1 NPR2 KIAA0753 FGF10 PPP2R1A KCNH1 BMPR1B EP300 NKX2-5 FGFR1 GATA6 TBX1 MED12 TWIST1 SF3B4 FGFR2 HOXD13 UBE2A WDPCP PIGO ABCC9 TAF6 GJA5
GJA8 NOG CREBBP TBL1XR1 MEIS2 BMP2 CFC1 NAA10 FLNA CCDC22 SUMF1 NKX2-6 FGFR3
